monoubiquitinated histone H2A deubiquitination
Homo sapiens, Harmonizome dataset GO Biological Process Annotations 2023

The removal of the ubiquitin group from a monoubiquitinated histone H2A protein. (Gene Ontology, GO_0035522)

Link: http://amigo.geneontology.org/amigo/term/GO_0035522
Set type: biological process
Association: gene-biological process associations from curated gene annotations
Measurement: association by literature curation

Genes (28):
- ENY2 (ENY2 transcription and export complex 2 subunit)
- TAF5 (TATA-box binding protein associated factor 5)
- TAF4 (TATA-box binding protein associated factor 4)
- SUPT20H (SPT20 homolog, SAGA complex component)
- TAF6 (TATA-box binding protein associated factor 6)
- SF3B5 (splicing factor 3b subunit 5)
- USP22 (ubiquitin specific peptidase 22)
- TAF12 (TATA-box binding protein associated factor 12)
- TADA3 (transcriptional adaptor 3)
- TAF9 (TATA-box binding protein associated factor 9)
- TAF6L (TATA-box binding protein associated factor 6 like)
- RNF2 (ring finger protein 2)
- TAF2 (TATA-box binding protein associated factor 2)
- TADA2B (transcriptional adaptor 2B)
- SF3B3 (splicing factor 3b subunit 3)
- TRRAP (transformation/transcription domain associated protein)
- SGF29 (SAGA complex associated factor 29)
- TAF10 (TATA-box binding protein associated factor 10)
- ATXN7L3 (ataxin 7 like 3)
- TAF7 (TATA-box binding protein associated factor 7)
- KAT2A (lysine acetyltransferase 2A)
- SUPT7L (SPT7 like, STAGA complex subunit gamma)
- ATXN7 (ataxin 7)
- ASXL1 (ASXL transcriptional regulator 1)
- TMEM98 (transmembrane protein 98)
- TAF5L (TATA-box binding protein associated factor 5 like)
- SUPT3H (SPT3 homolog, SAGA and STAGA complex component)
- KAT2B (lysine acetyltransferase 2B)
